GO term: collagen type II trimer
Species: Homo sapiens
Database: Gene Ontology annotations
Description: A collagen homotrimer of alpha1(II) chains; type II collagen triple helices associate to form fibrils.
Identifier: GO:0005585
Parent terms: is a fibrillar collagen trimer
Aspect: cellular component
Evidence codes: IBA biological aspect of ancestor; IDA direct assay; IEA electronic annotation; IPI physical interaction

Genes annotated directly (1):
- COL2A1 (collagen type II alpha 1 chain): part of, IDA PMID:24113490; IPI PMID:30464261; IDA PMID:8660302; IBA; 1 more
